# TALAMPICILLIN

Organism: Homo sapiens
Source: Probes & Drugs

Targets (8):
- AMPC: biochemical pActivity 4.2
- DACA: inhibitor; drug target
- DACB: inhibitor; drug target
- DACC: inhibitor; drug target
- FTSI: inhibitor; drug target
- MRCA: inhibitor; drug target
- MRCB: inhibitor; drug target
- MRDA: inhibitor; drug target
